Mutyh-Associate Polyposis
Homo sapiens, Harmonizome dataset DisGeNET Gene-Disease Associations

Link: https://www.disgenet.org/browser/0/1/0/C3272841
Set type: disease
Association: gene-disease associations curated from genetic association studies
Measurement: genetic association by data aggregation from genome-wide association and other genetic association studies

Genes (69):
ACAD8 AFAP1 ANGPT2 APC BGLAP BRAF CAMP CCHCR1 CCL2 CHRM3 CNPY2 CORO1A CSF2 CTNNB1 CXCL8 DAG1 FAP FN1 GREM1 HLA-DRB3 HRAS HSPD1 IFNB1 IFNG IL10
IL6 INS IRF5 KRAS LAMC2 LAMP1 LAMP3 LIG4 LOC105371045 LPO LSAMP MAPK3 MBP MOG MRC1 MSH2 MSH6 MT-CO2 MTAP MUTYH MYLK NOD2 NRAS NTHL1 NTM
PIP5K1C POLD1 POLE PRDM10 S100A8 SELENBP1 SGSM3 SHBG SLC11A1 SLC30A10 SLC30A8 TBCA TLR1 TLR2 TNF TNFRSF12A TNFSF13 TSPO VPS51
